# optic nerve disease

Organism: Mus musculus
Source: Rat Genome Database disease ontology annotations
Further genes annotated only to more specific terms: 392
Evidence codes: IAGP association of genotype and phenotype; ISO sequence orthology

A cranial nerve disease that is located in the optic nerve.

Genes annotated directly (77):
- Abca4 (ATP-binding cassette, sub-family A member 4): ISO from ClinVar PMID:10958763
- Acad9 (acyl-Coenzyme A dehydrogenase family, member 9): ISO from ClinVar PMID:16199547
- Acadm (acyl-Coenzyme A dehydrogenase, medium chain): ISO from ClinVar PMID:11346377
- Aco2 (aconitase 2, mitochondrial): ISO from ClinVar PMID:25741868
- Adamts10 (ADAM metallopeptidase with thrombospondin type 1 motif 10): IAGP PMID:36216203
- Afg3l2 (AFG3-like AAA ATPase 2): ISO from ClinVar PMID:32219868
- Ager (advanced glycosylation end product-specific receptor): ISO PMID:19277685
- Alms1 (ALMS1, centrosome and basal body associated): ISO from ClinVar PMID:28492532
- Btd (biotinidase): ISO from ClinVar PMID:10206677
- Camk2d (calcium/calmodulin-dependent protein kinase II, delta): ISO from ClinVar PMID:25741868
- Camsap1 (calmodulin regulated spectrin-associated protein 1): ISO from ClinVar PMID:25741868
- Cc2d1a (coiled-coil and C2 domain containing 1A): ISO from ClinVar PMID:25741868
- Chd2 (chromodomain helicase DNA binding protein 2): ISO from ClinVar PMID:25741868
- Chd5 (chromodomain helicase DNA binding protein 5): ISO from ClinVar PMID:25741868
- Chd7 (chromodomain helicase DNA binding protein 7): ISO from ClinVar PMID:16155193
- Chrnb2 (cholinergic receptor nicotinic beta 2 subunit): ISO from ClinVar PMID:26467025
- Col11a2 (collagen, type XI, alpha 2): ISO from ClinVar PMID:15922184
- Col3a1 (collagen, type III, alpha 1): ISO from ClinVar PMID:20301667
- Edn1 (endothelin 1): ISO PMID:18442442
- Emc1 (ER membrane protein complex subunit 1): ISO from ClinVar PMID:25741868
- Ep300 (E1A binding protein p300): ISO from ClinVar PMID:25741868
- Epg5 (ectopic P-granules 5 autophagy tethering factor): ISO from ClinVar PMID:25741868
- Etfdh (electron transferring flavoprotein, dehydrogenase): ISO from ClinVar PMID:16510302
- Fbn2 (fibrillin 2): ISO from ClinVar PMID:24033266
- Foxg1 (forkhead box G1): ISO from ClinVar PMID:19578037
- Gba1 (glucosylceramidase beta 1): ISO from ClinVar PMID:10079102
- Gjb2 (gap junction protein, beta 2): ISO from ClinVar PMID:10376574
- Hexb (hexosaminidase B): ISO from ClinVar PMID:25741868
- Ildr1 (immunoglobulin-like domain containing receptor 1): ISO from ClinVar PMID:24033266
- Kcna2 (potassium voltage-gated channel, shaker-related subfamily, member 2): ISO from ClinVar PMID:25741868
- Kdm5c (lysine demethylase 5C): ISO from ClinVar PMID:19826449
- Kif1a (kinesin family member 1A): ISO from ClinVar PMID:25265257
- Letm1 (leucine zipper-EF-hand containing transmembrane protein 1): ISO from ClinVar PMID:25741868
- Mau2 (MAU2 sister chromatid cohesion factor): ISO from ClinVar PMID:25741868
- Mecr (mitochondrial trans-2-enoyl-CoA reductase): ISO from ClinVar PMID:17576681
- Mgme1 (mitochondrial genome maintenance exonuclease 1): ISO from ClinVar PMID:25058219
- Mitf (melanogenesis associated transcription factor): ISO from ClinVar PMID:10578055
- Mks1 (MKS transition zone complex subunit 1): ISO from ClinVar PMID:16415886
- Mpo (myeloperoxidase): ISO from ClinVar PMID:15108282
- mt-Atp6 (ATP synthase 6, mitochondrial): ISO from ClinVar PMID:28027978
- mt-Co1 (cytochrome c oxidase I, mitochondrial): ISO from ClinVar PMID:15647368
- mt-Nd1 (NADH dehydrogenase 1, mitochondrial): ISO from ClinVar PMID:21144833
- mt-Ta (tRNA alanine, mitochondrial): ISO from ClinVar PMID:16476954
- mt-Tl1 (tRNA leucine 1, mitochondrial): ISO from ClinVar PMID:10799437
- mt-Tl2 (tRNA leucine 2, mitochondrial): ISO from ClinVar PMID:21882289
- Mvk (mevalonate kinase): ISO from ClinVar PMID:11313769
- Mylk (myosin, light polypeptide kinase): ISO from ClinVar PMID:25741868
- Myo7a (myosin VIIA): ISO from ClinVar PMID:18181211
- Nbas (neuroblastoma amplified sequence): ISO from ClinVar PMID:25741868
- Nf1 (neurofibromin 1): ISO from ClinVar PMID:10712197
- Nlrp3 (NLR family, pyrin domain containing 3): ISO from ClinVar PMID:11687797
- Oca2 (oculocutaneous albinism II): ISO from ClinVar PMID:10905897
- Opa1 (OPA1, mitochondrial dynamin like GTPase): ISO from ClinVar PMID:11440988
- Pax6 (paired box 6): ISO from CTD PMID:12721955
- Pex6 (peroxisomal biogenesis factor 6): ISO from ClinVar PMID:15542397
- Pmp22 (peripheral myelin protein 22): ISO from ClinVar PMID:26467025
- Pold1 (polymerase (DNA directed), delta 1, catalytic subunit): ISO from ClinVar PMID:25741868
- Polg (polymerase (DNA directed), gamma): ISO from ClinVar PMID:15477547
- Polr3a (polymerase (RNA) III (DNA directed) polypeptide A): ISO from ClinVar PMID:25741868
- Ptch1 (patched 1): ISO from ClinVar PMID:25637381
- Ptpn11 (protein tyrosine phosphatase, non-receptor type 11): ISO from ClinVar PMID:24451042
- Rtn4ip1 (reticulon 4 interacting protein 1): ISO from ClinVar PMID:25741868
- Scn4a (sodium channel, voltage-gated, type IV, alpha): ISO from ClinVar PMID:1310898
- Scnn1b (sodium channel, nonvoltage-gated 1 beta): ISO from ClinVar PMID:25741868
- Shank3 (SH3 and multiple ankyrin repeat domains 3): ISO from ClinVar PMID:25188300
- Slc6a8 (solute carrier family 6 (neurotransmitter transporter, creatine), member 8): ISO from ClinVar PMID:25741868
- Sos1 (SOS Ras/Rac guanine nucleotide exchange factor 1): ISO from ClinVar PMID:25741868
- Stk11 (serine/threonine kinase 11): ISO from ClinVar PMID:25741868
- Stra6 (stimulated by retinoic acid gene 6): ISO from ClinVar PMID:19839040
- Sugct (succinyl-CoA glutarate-CoA transferase): ISO from ClinVar PMID:18925613
- Tnfrsf13b (tumor necrosis factor receptor superfamily, member 13b): ISO from ClinVar PMID:17697196
- Tpp1 (tripeptidyl peptidase I): ISO from ClinVar PMID:28492532
- Tubb3 (tubulin, beta 3 class III): ISO from ClinVar PMID:25741868
- Tyr (tyrosinase): ISO from ClinVar PMID:20861488
- Wfs1 (wolframin ER transmembrane glycoprotein): ISO from ClinVar PMID:10521293
- Wwox (WW domain-containing oxidoreductase): ISO from ClinVar PMID:16199547
- Yars2 (tyrosyl-tRNA synthetase 2 (mitochondrial)): ISO from ClinVar PMID:25741868

Genes annotated directly: ISO from ClinVar (20):
- Ash1l (ASH1 like histone lysine methyltransferase)
- Bcap31 (B cell receptor associated protein 31)
- Dyrk1a (dual-specificity tyrosine phosphorylation regulated kinase 1a)
- Gatad2b (GATA zinc finger domain containing 2B)
- Gli2 (GLI-Kruppel family member GLI2)
- Grin2d (glutamate receptor, ionotropic, NMDA2D (epsilon 4))
- Hnrnpu (heterogeneous nuclear ribonucleoprotein U)
- Ifih1 (interferon induced with helicase C domain 1)
- Ltbp4 (latent transforming growth factor beta binding protein 4)
- Mbd5 (methyl-CpG binding domain protein 5)
- Msto1 (misato 1, mitochondrial distribution and morphology regulator)
- mt-Cytb (cytochrome b, mitochondrial)
- mt-Nd4 (NADH dehydrogenase 4, mitochondrial)
- Pls1 (plastin 1 (I-isoform))
- Prps1 (phosphoribosyl pyrophosphate synthetase 1)
- Scn8a (sodium channel, voltage-gated, type VIII, alpha)
- Sqstm1 (sequestosome 1)
- Tcf4 (transcription factor 4)
- Uchl1 (ubiquitin carboxy-terminal hydrolase L1)
- Vps13b (vacuolar protein sorting 13B)

Identifier: DOID:1891
Synonyms: cranial nerve II diseases; cranial nerve II disorder; disorder of the second nerve; Neural Optical Lesion; neural-optical lesions; Optic Disk Disorder
Parent terms: is a eye disease; is a cranial nerve disease
Child terms with annotated genes: bilateral optic nerve hypoplasia (1); anterior ischemic optic neuropathy (12); optic neuritis (48); low tension glaucoma (15); optic disk drusen (7); papilledema (8); optic nerve neoplasm (3); optic atrophy (304); Roifman-Chitayat Syndrome (2); Short Stature, Optic Nerve Atrophy, and Pelger-Huet Anomaly (1); Retinal Dystrophy, Optic Nerve Edema, Splenomegaly, Anhidrosis, and Migraine Headache Syndrome (1); Optic Nerve Injuries (53)
